# activation of protein kinase B activity

Organism: Canis lupus familiaris
Source: Gene Ontology annotations
Aspect: biological process
Evidence codes: ISS sequence or structural similarity

Any process that initiates the activity of the inactive enzyme protein kinase B.

Genes annotated directly (1):
- FGF1 (fibroblast growth factor 1): involved in, ISS

Identifier: GO:0032148
Synonyms: protein kinase B activation
Parent terms: is a activation of protein kinase activity
